Organism: Nakaseomyces glabratus CBS 138
Source: Gene Ontology annotations
Aspect: molecular function
Evidence codes: IEA electronic annotation

Genes annotated directly (1):
- SET2: enables, IEA

Further genes annotated to more specific terms (1):
SET1

GO term: histone methyltransferase activity
Catalysis of the reaction: S-adenosyl-L-methionine + histone = S-adenosyl-L-homocysteine + methyl-histone. Histone methylation generally occurs on either an arginine or a lysine residue.
Identifier: GO:0042054
Synonyms: histone methylase activity; histone N-methyltransferase activity
Parent terms: is a protein methyltransferase activity; is a histone modifying activity
Child terms with annotated genes: histone H3 methyltransferase activity (1)
